Organism: Homo sapiens
Source: DGIdb

Targets (18):
- CDKN2A (cyclin dependent kinase inhibitor 2A): JAX-CKB
- FLT3 (fms related receptor tyrosine kinase 3): JAX-CKB
- MTOR (mechanistic target of rapamycin kinase): inhibitor; ChEMBL, GuideToPharmacology, MyCancerGenome, TTD
- PIK3C2A (phosphatidylinositol-4-phosphate 3-kinase catalytic subunit type 2 alpha): inhibitor; MyCancerGenome
- PIK3C2B (phosphatidylinositol-4-phosphate 3-kinase catalytic subunit type 2 beta): inhibitor; MyCancerGenome
- PIK3C2G (phosphatidylinositol-4-phosphate 3-kinase catalytic subunit type 2 gamma): inhibitor; MyCancerGenome
- PIK3C3 (phosphatidylinositol 3-kinase catalytic subunit type 3): inhibitor; MyCancerGenome
- PIK3CA (phosphatidylinositol-4,5-bisphosphate 3-kinase catalytic subunit alpha): inhibitor; ChEMBL, ClearityFoundationBiomarkers, GuideToPharmacology, JAX-CKB, MyCancerGenome, TALC
- PIK3CB (phosphatidylinositol-4,5-bisphosphate 3-kinase catalytic subunit beta): inhibitor; ChEMBL, MyCancerGenome
- PIK3CD (phosphatidylinositol-4,5-bisphosphate 3-kinase catalytic subunit delta): inhibitor; ChEMBL, MyCancerGenome
- PIK3CG (phosphatidylinositol-4,5-bisphosphate 3-kinase catalytic subunit gamma): inhibitor; ChEMBL, MyCancerGenome, TTD
- PIK3R1 (phosphoinositide-3-kinase regulatory subunit 1): inhibitor; ChEMBL, ClearityFoundationBiomarkers, MyCancerGenome
- PIK3R2 (phosphoinositide-3-kinase regulatory subunit 2): inhibitor; ChEMBL, MyCancerGenome
- PIK3R3 (phosphoinositide-3-kinase regulatory subunit 3): inhibitor; ChEMBL, MyCancerGenome
- PIK3R4 (phosphoinositide-3-kinase regulatory subunit 4): inhibitor; MyCancerGenome
- PIK3R5 (phosphoinositide-3-kinase regulatory subunit 5): inhibitor; ChEMBL, MyCancerGenome
- PIK3R6 (phosphoinositide-3-kinase regulatory subunit 6): inhibitor; MyCancerGenome
- PTEN (phosphatase and tensin homolog): ClearityFoundationBiomarkers, JAX-CKB

Compound: PF-04691502
